# behavioral response to nicotine

Organism: Homo sapiens
Source: Harmonizome dataset GO Biological Process Annotations 2015
Set type: biological process

Any process that results in a change in the behavior of an organism as a result of a nicotine stimulus. (Gene Ontology, GO_0035095)

Genes (7):
- CHRNA3 (cholinergic receptor nicotinic alpha 3 subunit)
- CHRNA4 (cholinergic receptor nicotinic alpha 4 subunit)
- CHRNA5 (cholinergic receptor nicotinic alpha 5 subunit)
- CHRNB1 (cholinergic receptor nicotinic beta 1 subunit)
- CHRNB2 (cholinergic receptor nicotinic beta 2 subunit)
- CHRNB4 (cholinergic receptor nicotinic beta 4 subunit)
- PPARA (peroxisome proliferator activated receptor alpha)

Link: http://amigo.geneontology.org/amigo/term/GO:0035095
